Disease: autosomal dominant nonsyndromic deafness 22
Species: Drosophila melanogaster
Database: Alliance of Genome Resources disease annotations
Description: An autosomal dominant nonsyndromic deafness that is characterized by postlingual onset with high frequency progressive hearing loss and has material basis in mutation in the MYO6 gene on chromosome 6q14.
Identifier: DOID:0110552
Synonyms: autosomal dominant deafness 22; AUTOSOMAL DOMINANT NONSYNDROMIC HEARING LOSS 22; deafness, autosomal dominant nonsyndromic sensorineural 22; DFNA 22; DFNA22
Parent terms: is a autosomal dominant nonsyndromic deafness; is a familial hypertrophic cardiomyopathy
Evidence codes: IEA electronic annotation

Associated genes (1):
- jar (jaguar): implicated via orthology, IEA based on MYO6 (Hsa), Myo6 (Mmu)
